Fever of Unknown Origin
Rattus norvegicus, Rat Genome Database disease ontology annotations

Fever in which the etiology cannot be ascertained.

Identifier: DOID:9006865
Synonyms: Unknown Origin Fever; Unknown Origin Fevers
Parent terms: is a Fever
Evidence codes: ISO sequence orthology

Genes annotated directly (1):
- Crp (C-reactive protein): ISO PMID:7506886
